# intracellular zinc ion homeostasis

Organism: Candida albicans SC5314
Source: Gene Ontology annotations
Aspect: biological process
Evidence codes: IBA biological aspect of ancestor; IMP mutant phenotype; ISA sequence alignment

A homeostatic process involved in the maintenance of a steady state level of zinc ions within a cell.

Genes annotated directly (1):
- CSR1 (Csr1p): acts upstream of or within, IMP PMID:18309267; ISA PMID:18309267

Genes annotated directly: involved in, IBA (4):
CAALFM_C105010CA CAALFM_C406770WA CAALFM_C603800CA ZRC1

Identifier: GO:0006882
Synonyms: cellular zinc ion homeostasis
Parent terms: is a intracellular monoatomic cation homeostasis; is a inorganic ion homeostasis
